Organism: Rattus norvegicus
Source: Gene Ontology annotations
Aspect: biological process
Further genes annotated only to more specific terms: 404
Evidence codes: IBA biological aspect of ancestor; IEA electronic annotation; ISO sequence orthology; ISS sequence or structural similarity; TAS traceable author statement

Genes annotated directly (2):
- Amhr2 (anti-Mullerian hormone receptor type 2): acts upstream of or within, ISO | involved in, ISS; IEA
- Srd5a2 (steroid 5 alpha-reductase 2): involved in, TAS PMID:1527072

Genes annotated directly: acts upstream of or within, ISO (6):
Bax Cntfr Hnf4a Stat5b Tcf21 Wnt4

Genes annotated directly: involved in, IBA (6):
Dmrt2, Dmrta1, Dmrt3, Dmrtb1, Dmrt1, Dmrta2

GO term: sex differentiation
The establishment of the sex of an organism by physical differentiation.
Identifier: GO:0007548
Parent terms: is a developmental process involved in reproduction
Child terms with annotated genes: development of animal secondary sexual characteristics (13); development of primary sexual characteristics (350); female sex differentiation (195); male sex differentiation (248); genitalia development (54)
